# chromosome 1p36 deletion syndrome

Organism: Homo sapiens
Source: Rat Genome Database disease ontology annotations
Evidence codes: ISS sequence or structural similarity

A chromosomal deletion syndrome that has material basis in by deletion of the chromosome 1p36 region and is characterized by severe intellectual disability, a small head, deep-set eyes with straight eyebrows, midface hypoplasia, a broad, flat nose, a pointed chin and low-set ears.

Genes annotated directly (2):
- CASZ1 (castor zinc finger 1): ISS from MouseDO
- KCNAB2 (potassium voltage-gated channel subfamily A regulatory beta subunit 2): ISS from MouseDO

Identifier: DOID:0060410
Synonyms: 1p36.33 deletion; 1p36 deletion syndrome; chromosome 1, 1p36 deletion syndrome; chromosome 1p36 deletion syndrome, distal; deletion 1p36; monosomy 1p36
Parent terms: is a chromosomal deletion syndrome
